GO0003828 alpha n acetylneuraminate alpha 2 8 sialyltransferase activity
Mus musculus, miEAA, miRWalk GO mature

microRNAs (9):
- mmu-miR-301b-3p
- mmu-miR-19b-3p
- mmu-miR-24-3p
- mmu-miR-149-5p
- mmu-miR-7b-5p
- mmu-miR-181a-5p
- mmu-miR-9-5p
- mmu-miR-30e-5p
- mmu-miR-26a-5p
